# SMAD2 (SMAD family member 2) (part 5 of 7)

Organism: Homo sapiens
Source: GTRD 20.06
Method: at least one ChIP-seq meta-cluster of the factor in the promoter, -1000 to +100 bp from the transcription start site

Bound genes, continued:
LINC01381 LINC01391 LINC01396 LINC01399 LINC01409 LINC01410 LINC01411 LINC01414 LINC01426 LINC01431 LINC01441 LINC01444 LINC01446 LINC01455 LINC01465 LINC01482 LINC01484 LINC01500 LINC01504 LINC01508 LINC01511 LINC01513 LINC01535 LINC01547 LINC01549
LINC01550 LINC01551 LINC01555 LINC01558 LINC01559 LINC01562 LINC01569 LINC01572 LINC01583 LINC01585 LINC01600 LINC01605 LINC01607 LINC01619 LINC01623 LINC01625 LINC01629 LINC01635 LINC01637 LINC01664 LINC01671 LINC01679 LINC01686 LINC01696 LINC01697
LINC01700 LINC01703 LINC01716 LINC01730 LINC01762 LINC01767 LINC01770 LINC01775 LINC01776 LINC01778 LINC01779 LINC01780 LINC01806 LINC01825 LINC01829 LINC01833 LINC01843 LINC01844 LINC01852 LINC01871 LINC01876 LINC01895 LINC01902 LINC01904 LINC01910
LINC01920 LINC01933 LINC01947 LINC01954 LINC01956 LINC01960 LINC01962 LINC01970 LINC01972 LINC01978 LINC01990 LINC01993 LINC02011 LINC02015 LINC02018 LINC02024 LINC02026 LINC02028 LINC02043 LINC02044 LINC02055 LINC02098 LINC02102 LINC02130 LINC02140
LINC02166 LINC02168 LINC02175 LINC02179 LINC02192 LINC02193 LINC02202 LINC02205 LINC02210 LINC02210-CRHR1 LINC02226 LINC02240 LINC02241 LINC02243 LINC02247 LINC02253 LINC02259 LINC02268 LINC02280 LINC02281 LINC02282 LINC02288 LINC02289 LINC02292 LINC02303
LINC02309 LINC02321 LINC02323 LINC02325 LINC02328 LINC02343 LINC02352 LINC02356 LINC02361 LINC02387 LINC02401 LINC02404 LINC02408 LINC02418 LINC02453 LINC02458 LINC02470 LINC02473 LINC02475 LINC02482 LINC02506 LINC02518 LINC02532 LINC02550 LINC02569
LINC02572 LINC02579 LINC02593 LINC02607 LINC02609 LINC02613 LINC02614 LINC02615 LINC02620 LINC02623 LINC02633 LINC02642 LINC02643 LINC02652 LINC02681 LINC02682 LINC02684 LINC02709 LINC02722 LINC02724 LINC02730 LINC02731 LINC02734 LINC02739 LINC02751
LINC02753 LINC02756 LINC02762 LINC02763 LINC02777 LINC02783 LINC02798 LINC02803 LINC02815 LINC02833 LINC02841 LINC02844 LINC02846 LINC02848 LINC02851 LINC02862 LINC02863 LINC02864 LINC02870 LINC02872 LINC02875 LINC02882 LINC02889 LINC02893 LINC02897
LINC02901 LINC02912 LINC02931 LINC02932 LINC02947 LINC02950 LINC02955 LINC02958 LINC02961 LINC02980 LINC02981 LINC02983 LINC02985 LINC02987 LINC03007 LINC03008 LINC03009 LINC03011 LINC03013 LINC03014 LINC03015 LINC03021 LINC03033 LINC03046 LINC03052
LINC03053 LINC03057 LINC03062 LINC03065 LINC03098 LINC03100 LINC03126 LINC03143 LINC03146 LINC03234 LINC03235 LINGO1 LINS1 LIPA LIPC LIPE LIPG LIPH LIPT1 LIPT2 LIPT2-AS1 LITAF LITATS1 LIX1 LIX1L
LIX1L-AS1 LLGL1 LLGL2 LLPH LLPH-DT LMAN1 LMAN1L LMAN2 LMAN2L LMBR1 LMBR1L LMBRD1 LMBRD2 LMCD1 LMF1 LMF2 LMLN LMNA LMNB1 LMNB1-DT LMNB2 LMNTD1 LMNTD2 LMNTD2-AS1 LMO1
LMO2 LMO3 LMO4 LMO7 LMO7-AS1 LMOD1 LMTK2 LMTK3 LMX1A LMX1B LMX1B-DT LNC-LBCS LNC-RHL1 LNCATV LNCHR1 LNCMB1 LNCMB2 LNCOC1 LNCOG LNCTAM34A LNP1 LNPEP LNPK LNX1 LNX1-AS2
LNX2 LOC100128052 LOC100129434 LOC100129589 LOC100130268 LOC100130612 LOC100130801 LOC100131496 LOC100287148 LOC100287290 LOC100287808 LOC100288637 LOC100289230 LOC100419046 LOC100419318 LOC100419928 LOC100420114 LOC100420514 LOC100420658 LOC100420680 LOC100420879 LOC100421273 LOC100421386 LOC100422188 LOC100422399
LOC100422497 LOC100505774 LOC100505942 LOC100506235 LOC100506869 LOC100507053 LOC100507250 LOC100652758 LOC100996437 LOC100996660 LOC101926907 LOC101927018 LOC101927143 LOC101927259 LOC101927344 LOC101927377 LOC101927410 LOC101927495 LOC101927572 LOC101927609 LOC101927661 LOC101927687 LOC101927702 LOC101927708 LOC101927793
LOC101927993 LOC101928053 LOC101928253 LOC101928254 LOC101928389 LOC101928392 LOC101928401 LOC101928450 LOC101928499 LOC101928525 LOC101928782 LOC101928796 LOC101928893 LOC101928894 LOC101928924 LOC101928937 LOC101928965 LOC101929073 LOC101929269 LOC101929270 LOC101929408 LOC101929457 LOC101929460 LOC101929470 LOC101929494
LOC101929536 LOC101929538 LOC101929566 LOC101929609 LOC101929657 LOC101929698 LOC101929718 LOC101930028 LOC101930100 LOC102546299 LOC102723305 LOC102723323 LOC102723324 LOC102723566 LOC102723834 LOC102724019 LOC102724159 LOC105274304 LOC105369147 LOC105369167 LOC105369515 LOC105369728 LOC105369885 LOC105370024 LOC105370047
LOC105370061 LOC105370103 LOC105370532 LOC105370670 LOC105370777 LOC105370792 LOC105370802 LOC105370921 LOC105370947 LOC105370969 LOC105371062 LOC105371083 LOC105371200 LOC105371240 LOC105371430 LOC105371574 LOC105371773 LOC105371899 LOC105371956 LOC105372165 LOC105372253 LOC105372295 LOC105372321 LOC105372424 LOC105372430
LOC105372480 LOC105372558 LOC105372705 LOC105372710 LOC105372969 LOC105372988 LOC105373346 LOC105373757 LOC105373888 LOC105373974 LOC105374308 LOC105374593 LOC105374655 LOC105374796 LOC105374971 LOC105375341 LOC105375635 LOC105376060 LOC105376440 LOC105376805 LOC105376944 LOC105377043 LOC105377134 LOC105377261 LOC105377543
LOC105378482 LOC105379230 LOC107984010 LOC107984399 LOC107984643 LOC107984851 LOC107984918 LOC107984948 LOC107985020 LOC107985028 LOC107985101 LOC107985532 LOC107985535 LOC107985792 LOC107986163 LOC107986277 LOC107986453 LOC107986951 LOC112267969 LOC112268270 LOC112268411 LOC115308161 LOC122526780 LOC124900192 LOC124900193
LOC124900209 LOC124900217 LOC124900238 LOC124900256 LOC124900270 LOC124900275 LOC124900339 LOC124900372 LOC124900375 LOC124900383 LOC124900414 LOC124900430 LOC124900453 LOC124900476 LOC124900562 LOC124900637 LOC124901355 LOC124901405 LOC124901524 LOC124901582 LOC124901619 LOC124901861 LOC124901990 LOC124902013 LOC124902045
LOC124902062 LOC124902108 LOC124902280 LOC124902453 LOC124902629 LOC124902723 LOC124902727 LOC124902769 LOC124902826 LOC124902923 LOC124903031 LOC124903372 LOC124903398 LOC124903420 LOC124903422 LOC124903523 LOC124903629 LOC124903667 LOC124903670 LOC124903750 LOC124903852 LOC124903931 LOC124903956 LOC124904039 LOC124904048
LOC124904116 LOC124904146 LOC124904154 LOC124904242 LOC124904411 LOC124904522 LOC124904535 LOC124904613 LOC124904631 LOC124904642 LOC124904695 LOC124904795 LOC124904890 LOC124904917 LOC124905119 LOC124905134 LOC124905176 LOC124905258 LOC124905951 LOC124906145 LOC124906148 LOC124906209 LOC124906347 LOC124906551 LOC124906685
LOC124906712 LOC124906892 LOC124907725 LOC124907880 LOC124907890 LOC124909376 LOC127814295 LOC283299 LOC283683 LOC284788 LOC317727 LOC375196 LOC388282 LOC389199 LOC389602 LOC400622 LOC403312 LOC645967 LOC646012 LOC729732 LOC730098 LOC730668 LOC780529 LOH12CR2 LONP1
LONP2 LONRF1 LONRF3 LOX LOXL1 LOXL1-AS1 LOXL2 LOXL3 LPAR1 LPAR2 LPAR3 LPAR6 LPCAT1 LPCAT2 LPCAT2BP LPCAT3 LPCAT4 LPGAT1 LPGAT1-AS1 LPIN1 LPIN2 LPIN3 LPP LPP-AS2 LPXN
LRAT LRATD1 LRATD2 LRBA LRBA-AS1 LRCH1 LRCH3 LRCH4 LRFN3 LRFN4 LRFN5 LRGUK LRIF1 LRIG1 LRIG2 LRIG2-DT LRIG3 LRIG3-DT LRIT3 LRMDA LRP1 LRP10 LRP11 LRP12 LRP1B
LRP2 LRP2BP LRP2BP-AS1 LRP3 LRP4 LRP4-AS1 LRP5L LRP6 LRP8 LRPAP1 LRPPRC LRR1 LRRC1 LRRC10B LRRC14 LRRC15 LRRC2 LRRC2-AS1 LRRC20 LRRC23 LRRC24 LRRC26 LRRC27 LRRC28 LRRC31
LRRC34 LRRC36 LRRC37A11P LRRC37A17P LRRC37A3 LRRC37A5P LRRC37B LRRC38 LRRC3B LRRC4 LRRC40 LRRC41 LRRC42 LRRC45 LRRC46 LRRC47 LRRC49 LRRC4C LRRC51 LRRC57 LRRC58 LRRC59 LRRC61 LRRC63 LRRC7
LRRC71 LRRC73 LRRC74B LRRC75A LRRC75B LRRC78P LRRC8A LRRC8B LRRC8C LRRC8C-DT LRRC8D LRRC8E LRRC9 LRRCC1 LRRD1 LRRFIP1 LRRFIP2 LRRIQ1 LRRIQ3 LRRK1 LRRK2 LRRN1 LRRN2 LRRN3 LRRN4
LRRTM1 LRRTM3 LRRTM4 LRRTM4-AS1 LRSAM1 LRTM2 LRWD1 LSG1 LSM1 LSM10 LSM11 LSM12 LSM14A LSM14B LSM2 LSM3 LSM4 LSM5 LSM6 LSM7 LSM8 LSP1 LSR LSS LTA4H
LTAP1 LTBP1 LTBP2 LTBP3 LTBP4 LTBR LTF LTK LTN1 LTO1 LTV1 LUC7L LUC7L2 LUC7L3 LUCAT1 LURAP1 LURAP1L LURAP1L-AS1 LUZP1 LUZP2 LXN LY6E LY6G5C LY6G6D LY6K
LY6S-AS1 LY75 LY75-CD302 LYAR LYL1 LYN LYNX1 LYPD1 LYPD3 LYPD4 LYPD5 LYPD6 LYPD6B LYPLA1 LYPLA2 LYPLAL1 LYPLAL1-DT LYRM1 LYRM2 LYRM4 LYRM7 LYRM9 LYSET LYSMD1 LYSMD2
LYSMD3 LYSMD4 LYST LZIC LZTFL1 LZTR1 LZTS1 LZTS1-AS1 LZTS2 LZTS3 M1AP M6PR MAB21L3 MACC1 MACF1 MACIR MACO1 MACROD1 MACROD2 MACROH2A1 MACROH2A2 MAD1L1 MAD2L1 MAD2L1BP MAD2L2
MADCAM1 MADD MAEA MAEL MAF MAF1 MAFA MAFB MAFF MAFG MAFK MAFTRR MAG MAGED1 MAGED2 MAGEE1 MAGEF1 MAGEH1 MAGI1 MAGI2 MAGI2-AS3 MAGI3 MAGIX MAGOH MAGOH-DT
MAGOHB MAGT1 MAHAC MAIP1 MAJIN MAK MAK16 MAL2 MALAT1 MALRD1 MALRD1-AS1 MALSU1 MALT1 MAMDC2 MAML1 MAML2 MAML3 MAMLD1 MAMSTR MAN1A1 MAN1A2 MAN1B1 MAN1B1-DT MAN1C1 MAN2A1
MAN2A2 MAN2B1 MAN2B2 MAN2C1 MANBA MANBAL MANCR MANEA MANEA-DT MANEAL MANF MANSC1 MANSC4 MAOA MAP1A MAP1B MAP1LC3B MAP1S MAP2 MAP2K1 MAP2K2 MAP2K3 MAP2K4 MAP2K4P1 MAP2K5
MAP2K5-DT MAP2K6 MAP2K7 MAP3K1 MAP3K10 MAP3K11 MAP3K12 MAP3K13 MAP3K14 MAP3K15 MAP3K2 MAP3K2-DT MAP3K20 MAP3K20-AS1 MAP3K21 MAP3K3 MAP3K4 MAP3K4-AS1 MAP3K5 MAP3K6 MAP3K7 MAP3K7CL MAP3K8 MAP3K9 MAP3K9-DT
MAP4 MAP4K1 MAP4K1-AS1 MAP4K2 MAP4K3 MAP4K3-DT MAP4K4 MAP4K5 MAP6D1 MAP7 MAP7-AS1 MAP7D1 MAP7D3 MAP9 MAPDA MAPK1 MAPK10 MAPK11 MAPK12 MAPK13 MAPK14 MAPK15 MAPK1IP1L MAPK3 MAPK4
MAPK6 MAPK6-DT MAPK7 MAPK8 MAPK8IP1 MAPK8IP3 MAPK9 MAPK9-DT MAPKAP1 MAPKAPK2 MAPKAPK3 MAPKAPK5 MAPKAPK5-AS1 MAPKBP1 MAPRE1 MAPRE2 MAPRE3 MAPT MAPT-IT1 MARCHF1 MARCHF10 MARCHF10-AS1 MARCHF11 MARCHF2 MARCHF3
MARCHF4 MARCHF5 MARCHF6 MARCHF6-DT MARCHF7 MARCHF8 MARCHF9 MARCKS MARCKSL1 MARCOL MARF1 MARK1 MARK2 MARK3 MARK4 MARS1 MARS2 MARVELD1 MARVELD2 MARVELD3 MAS1 MAST1 MAST2 MAST3 MAST4
MASTL MAT2A MAT2B MATCAP1 MATCAP2 MATK MATN1 MATN1-AS1 MATN2 MATN3 MATN4 MATR3 MAU2 MAVS MAX MAZ MB MB21D2 MBD1 MBD2 MBD3 MBD3L1 MBD4 MBD5 MBD6
MBIP MBL1P MBLAC1 MBLAC2 MBNL1 MBNL1-AS1 MBNL2 MBNL3 MBOAT1 MBOAT2 MBOAT7 MBP MBTD1 MBTPS1 MBTPS2 MCAM MCAT MCC MCCC1 MCCC2 MCEE MCF2 MCF2L MCF2L2 MCF2L2P1
MCFD2 MCHR2-AS1 MCIDAS MCL1 MCM10 MCM2 MCM3 MCM3AP MCM3AP-AS1 MCM4 MCM5 MCM6 MCM7 MCM8 MCM8-AS1 MCM9 MCMBP MCMDC2 MCOLN1 MCOLN2 MCOLN3 MCPH1 MCPH1-DT MCRIP1 MCRIP2
MCRS1 MCTP1 MCTP2 MCTS1 MCTS2 MCU MCUB MCUR1 MDC1 MDFI MDFIC MDGA1 MDGA2 MDH1 MDH1B MDH2 MDK MDM2 MDM4 MDN1 MDP1 MDS2 ME1 ME2 ME3
MEA1 MEAF6 MEAK7 MECOM MECP2 MECR MED1 MED10 MED11 MED12 MED12L MED13 MED13L MED14 MED15 MED16 MED17 MED18 MED19 MED20 MED21 MED22 MED23 MED24 MED25
MED26 MED27 MED28 MED28-DT MED29 MED30 MED31 MED4 MED6 MED7 MED8 MED9 MEF2A MEF2C MEF2C-AS1 MEF2C-AS2 MEF2D MEG3 MEGF10 MEGF11 MEGF6 MEGF8 MEGF9 MEI1 MEIG1
MEIOB MEIOC MEIS1 MEIS2 MEIS3 MELK MELTF MELTF-AS1 MEMO1 MEMO1P4 MEN1 MEOX1 MEPCE MERTK MESD MESP1 MESP2 MEST MET METAP1 METAP1D METAP2 Metazoa_SRP METRN METRNL
METTL1 METTL13 METTL14 METTL14-DT METTL15 METTL16 METTL17 METTL18 METTL21A METTL22 METTL23 METTL24 METTL25 METTL25B METTL26 METTL27 METTL2A METTL2B METTL3 METTL4 METTL5 METTL6 METTL8 METTL9 MEX3A
MEX3B MEX3C MEX3D MFAP1 MFAP3 MFAP4 MFF MFF-DT MFGE8 MFHAS1 MFN1 MFN2 MFNG MFSD1 MFSD11 MFSD12 MFSD2A MFSD2B MFSD6 MFSD8 MGA MGAT1 MGAT2 MGAT3 MGAT4A
MGAT4B MGAT4C MGAT5 MGAT5B MGC12916 MGC27382 MGLL MGME1 MGMT MGP MGRN1 MGST1 MGST2 MGST3 MHENCR MIA2 MIA2-AS1 MIA3 MIAT MIATNB MIB1 MIB2 MICA MICAL1 MICAL2
MICAL3 MICALL1 MICALL2 MICB MICOS10 MICOS10-DT MICOS13 MICU1 MICU2 MICU3 MID1 MID1IP1 MID2 MIDEAS MIDEAS-AS1 MIDN MIEF1 MIEF2 MIEN1 MIER1 MIER2 MIER3 MIF MIF4GD MIF4GD-DT
MIGA1 MIGA2 MIIP MILIP MIMS1 MIMS2 MINAR1 MINCR MINDY1 MINDY2 MINDY2-DT MINDY3 MINDY4 MINK1 MINPP1 MIOS MIOX MIP MIPEP MIPEPP3 MIPOL1 MIR100HG MIR106AHG MIR1205 MIR1207
MIR1208 MIR1224 MIR122HG MIR1237 MIR124-2 MIR124-2HG MIR124-3 MIR1249 MIR1258 MIR127 MIR128-1 MIR1289-1 MIR129-2 MIR1302-3 MIR130AHG MIR135B MIR141 MIR145 MIR148A MIR149 MIR152 MIR153-1 MIR1538 MIR155HG MIR17HG
MIR181A2HG MIR190B MIR191 MIR1915 MIR1915HG MIR193A MIR193BHG MIR194-2HG MIR196A1 MIR200B MIR200C MIR200CHG MIR203A MIR205HG MIR210 MIR210HG MIR2113HG MIR2117HG MIR219A1 MIR22HG MIR23A MIR27A MIR301B MIR302A MIR302C
MIR302CHG MIR302D MIR3124 MIR3142HG MIR3143 MIR3147 MIR3147HG MIR3150BHG MIR3153 MIR3166 MIR3169 MIR3178 MIR3180-4 MIR3180-5 MIR3181 MIR3187 MIR3188 MIR3189 MIR3190 MIR3193 MIR3197 MIR3199-2 MIR31HG MIR3200 MIR320A
MIR326 MIR34AHG MIR34B MIR34C MIR3529 MIR3591 MIR3613 MIR3619 MIR3621 MIR3622B MIR3651 MIR3659 MIR3659HG MIR3661 MIR3663 MIR3664 MIR3665 MIR367 MIR3678 MIR375 MIR378A MIR378D2HG MIR3912 MIR3913-1 MIR3928
MIR3936HG MIR3939 MIR3972 MIR4256 MIR4257 MIR4258 MIR4259 MIR4279 MIR4281 MIR4285 MIR4289 MIR4425 MIR4428 MIR4434 MIR4449 MIR4453HG MIR4458HG MIR4466 MIR4470 MIR4472-2 MIR4478 MIR4479 MIR4482 MIR4487 MIR4488
MIR4492 MIR4497 MIR4500HG MIR4501 MIR4512 MIR4513 MIR4515 MIR4519 MIR4521 MIR4522 MIR4526 MIR4530 MIR4536-1 MIR4633 MIR4634 MIR4638 MIR4661 MIR4664 MIR4665 MIR4669 MIR4674 MIR4692 MIR4710 MIR4716 MIR4717
MIR4726 MIR4727 MIR4729 MIR4733 MIR4733HG MIR4734 MIR4740 MIR4753 MIR4754 MIR4757 MIR4764 MIR4767 MIR4768 MIR4770 MIR4783 MIR4787 MIR4803 MIR4999 MIR5087 MIR5091 MIR5093 MIR5188 MIR5189 MIR548AL MIR548AW
MIR548H2 MIR548H3 MIR548XHG MIR5585 MIR5588 MIR563 MIR5680 MIR5689HG MIR5691 MIR5694 MIR5695 MIR5696 MIR570 MIR5700 MIR5702 MIR574 MIR5787 MIR583 MIR584 MIR6068 MIR6070 MIR6076 MIR6089 MIR6090 MIR6134
MIR615 MIR638 MIR6503 MIR6508 MIR6720 MIR6737 MIR6768 MIR6781 MIR6790 MIR6811 MIR6815 MIR6821 MIR6853 MIR7-3 MIR7-3HG MIR7155 MIR760 MIR762HG MIR7843 MIR7845 MIR7974 MIR8059 MIR8077 MIR8089 MIR8485
MIR885 MIR9-1 MIR9-1HG MIR9-3HG MIR924HG MIR933 MIR99AHG MIRLET7I MIRLET7IHG MIS12 MIS18A MIS18BP1 MISFA MISO1 MISP MISP3 MITD1 MITF MIX23 MIXL1 MKI67 MKKS MKLN1 MKLN1-AS MKNK1
MKNK2 MKRN1 MKRN2 MKRN2OS MKRN3 MKS1 MKX MLC1 MLEC MLF1 MLF1-DT MLF2 MLH1 MLH3 MLKL MLLT1 MLLT10 MLLT11 MLLT3 MLLT6 MLNR MLPH MLST8 MLX MLXIP
MLXIPL MLYCD MMAB MMACHC MMADHC MMADHC-DT MMD MME MMEL1 MMP10 MMP11 MMP14 MMP15 MMP16 MMP2 MMP24OS MMP25 MMP26 MMP28 MMP9 MMRN2 MMS19 MMS22L MMUT MN1
MNAT1 MND1 MNMIP1 MNS1 MNT MNX1 MNX1-AS2 MOAP1 MOB1A MOB1AP1 MOB1B MOB3A MOB3B MOB3C MOB4 MOCOS MOCS1 MOCS2 MOCS2-DT MOCS3 MOGAT1 MOGAT3 MOGS MOK MON1A
MON1B MON2 MORC2 MORC3 MORC4 MORF4L1 MORF4L2 MORN1 MORN2 MORN3 MORN4 MORN5 MOSMO MOSPD1 MOSPD2 MOSPD3 MOV10 MOV10L1 MOXD1 MPC1 MPC2 MPDU1 MPDU1-AS1 MPDZ MPG
MPHOSPH10 MPHOSPH10P1 MPHOSPH6 MPHOSPH8 MPHOSPH9 MPI MPLKIP MPND MPP1 MPP2 MPP3 MPP4 MPPE1 MPPED2 MPRIP MPST MPV17 MPV17L MPV17L2 MPZ MPZL1 MPZL2 MPZL3 MR1 MRAS
MRC2 MRE11 MREG MRFAP1 MRFAP1L1 MRFAP1L2 MRGBP MRGPRG-AS1 MRI1 MRM1 MRM2 MRM3 MRNIP MRNIP-DT MRO MROH1 MROH5 MROH6 MROH7 MROH8 MRPL1 MRPL10 MRPL11 MRPL12 MRPL13
MRPL14 MRPL15 MRPL16 MRPL17 MRPL18 MRPL19 MRPL2 MRPL20 MRPL20-AS1 MRPL21 MRPL22 MRPL24 MRPL27 MRPL28 MRPL3 MRPL30 MRPL32 MRPL33 MRPL34 MRPL35 MRPL36 MRPL37 MRPL38 MRPL39 MRPL4
MRPL40 MRPL41 MRPL42 MRPL43 MRPL44 MRPL45 MRPL46 MRPL47 MRPL48 MRPL49 MRPL50 MRPL51 MRPL52 MRPL53 MRPL54 MRPL55 MRPL57 MRPL57P3 MRPL58 MRPL9 MRPS10 MRPS11 MRPS12 MRPS14 MRPS15
MRPS16 MRPS17 MRPS18A MRPS18B MRPS18C MRPS2 MRPS21 MRPS22 MRPS23 MRPS24 MRPS25 MRPS26 MRPS27 MRPS28 MRPS30 MRPS30-DT MRPS31 MRPS31P5 MRPS33 MRPS34 MRPS35 MRPS5 MRPS6 MRPS7 MRPS9
MRPS9-AS1 MRPS9-AS2 MRRF MRS2 MRTFA MRTFB MRTO4 MS4A13 MS4A3 MS4A8 MSANTD2 MSANTD2-AS1 MSANTD3 MSANTD4 MSC MSC-AS1 MSGN1 MSH2 MSH3 MSH4 MSH5 MSH5-SAPCD1 MSH6 MSI1 MSI2
MSI2-AS1 MSL1 MSL2 MSL3 MSL3P1 MSMO1 MSMP MSN MSRA MSRB1 MSRB2 MSRB3 MST1 MST1R MSTO1 MSX1 MSX2 MT-ATP6 MT-ATP8 MT-CO1 MT-CO3 MT-CYB MT-ND3 MT-ND6 MT-RNR1
MT-TA MT-TC MT-TE MT-TF MT-TG MT-TK MT-TN MT-TP MT-TQ MT-TS1 MT-TT MT-TW MT-TY MT1E MT1F MT1G MT1M MT1X MT2A MTA1 MTA2 MTA3 MTAP MTARC1 MTARC2
MTBP MTCH1 MTCH2 MTCL1 MTCL2 MTCL3 MTCO1P11 MTCO1P15 MTCO1P18 MTCO1P20 MTCO1P43 MTCO1P45 MTCO1P49 MTCO1P52 MTCO2P20 MTCP1 MTDH MTERF1 MTERF2 MTERF3 MTERF4 MTF1 MTF2 MTFMT MTFP1
MTFR1 MTFR1L MTFR2 MTG1 MTG2 MTHFD1 MTHFD1L MTHFD2 MTHFD2L MTHFD2P7 MTHFR MTHFS MTHFSD MTIF2 MTIF3 MTLN MTM1 MTMR1 MTMR10 MTMR11 MTMR12 MTMR14 MTMR2 MTMR3 MTMR4
MTMR7 MTMR8 MTMR9 MTMR9LP MTNAP1 MTND1P21 MTND6P4 MTNR1A MTO1 MTOR MTPAP MTPN MTR MTRES1 MTREX MTRF1 MTRF1L MTRFR MTRR MTSS1 MTSS2 MTTP MTURN MTUS1 MTUS1-DT
MTUS2 MTX1 MTX2 MTX3 MUC1 MUC19 MUC4 MUL1 MUS81 MUSK MUTYH MVB12A MVB12B MVD MVK MX1 MX2 MXD1 MXD3 MXD4 MXI1 MXRA5 MXRA7 MXRA8 MYADM
MYB MYBBP1A MYBL1 MYBL2 MYBPHL MYC MYCBP MYCBP2 MYCBP2-AS1 MYCBPAP MYCL MYCL-AS1 MYCN MYCNOS MYD88 MYDGF MYEF2 MYEOV MYF5 MYG1 MYH10 MYH11 MYH14 MYH9 MYH9-DT
MYL11 MYL12-AS1 MYL12A MYL12B MYL3 MYL4 MYL5 MYL6 MYL6B MYL6B-AS1 MYL7 MYL9 MYLIP MYLK MYLK3 MYMK MYNN MYO10 MYO15A MYO15B MYO16 MYO18A MYO19 MYO1A MYO1B
MYO1B-AS1 MYO1C MYO1D MYO1E MYO3A MYO3B MYO3B-AS1 MYO5A MYO5B MYO5C MYO6 MYO7A MYO7B MYO9A MYO9A-AS1 MYO9B MYOCD MYOF MYOM1 MYOM2 MYORG MYOZ3 MYPOP MYRF MYRFL
MYSM1 MYT1 MYT1L MYZAP MZB1 MZF1 MZT1 MZT2A MZT2B N4BP1 N4BP2 N4BP2L1 N4BP2L2 N4BP3 NAA10 NAA15 NAA16 NAA20 NAA25 NAA30 NAA35 NAA38 NAA40 NAA50 NAA50P2
NAA60 NAA80 NAAA NAALAD2 NAALADL2 NAB1 NAB2 NABP1 NABP2 NACA NACA4P NACC2 NADK NADK2 NADSYN1 NAE1 NAF1 NAGA NAGK NAGLU NAGPA NAGPA-AS1 NAGS NAIF1 NALCN
NALCN-AS1 NALF1 NALF2 NALT1 NAMPT NAMPT-AS1 NANOG NANOS1 NANOS3 NANP NANS NAP1L1 NAP1L2 NAP1L3 NAP1L4 NAP1L4P3 NAPA NAPB NAPEPLD NAPG NAPRT NARF NARF-AS2 NARS1 NARS2
NASP NAT1 NAT10 NAT14 NAT16 NAT2 NAT9 NATD1 NAV1 NAV2 NAV2-AS3 NAXD NAXD-AS1 NAXE NBAS NBDY NBEA NBEAL1 NBEAL2 NBN NBPF1 NBPF11 NBPF12 NBPF14 NBPF15
NBPF19 NBPF25P NBPF3 NBPF9 NBR1 NBR2 NCALD NCAM1 NCAM1-AS2 NCAM2 NCAPD2 NCAPD2P1 NCAPD3 NCAPG NCAPG2 NCAPH NCAPH2 NCBP1 NCBP2 NCBP2AS2 NCBP2L NCBP3 NCCRP1 NCDN NCEH1
NCF2 NCK1 NCK1-DT NCK2 NCKAP1 NCKAP5 NCKAP5-AS2 NCKAP5L NCKIPSD NCLN NCMAP NCOA1 NCOA2 NCOA3 NCOA4 NCOA5 NCOA6 NCOA7 NCOR1 NCOR2 NCR3LG1 NCS1 NCSTN NDC1 NDC80
NDE1 NDEL1 NDFIP1 NDFIP2 NDFIP2-AS1 NDNF NDOR1 NDRG1 NDRG2 NDRG3 NDRG4 NDST1 NDST2 NDST3 NDST4 NDUFA1 NDUFA10 NDUFA11 NDUFA12 NDUFA13 NDUFA2 NDUFA3 NDUFA5 NDUFA6 NDUFA6-DT
NDUFA7 NDUFA8 NDUFA9 NDUFAB1 NDUFAF1 NDUFAF2 NDUFAF3 NDUFAF4 NDUFAF5 NDUFAF6 NDUFAF7 NDUFAF8 NDUFB1 NDUFB10 NDUFB11 NDUFB2 NDUFB2-AS1 NDUFB3 NDUFB4 NDUFB4P2 NDUFB5 NDUFB6 NDUFB7 NDUFB8 NDUFB8P1
NDUFB9 NDUFC1 NDUFC2 NDUFC2-KCTD14 NDUFS1 NDUFS2 NDUFS3 NDUFS4 NDUFS5 NDUFS6 NDUFS7 NDUFS8 NDUFV1 NDUFV1-DT NDUFV2 NDUFV2-AS1 NDUFV3 NEAT1 NEB NEBL NECAB1 NECAB2 NECAB3 NECAP1 NECAP2
NECTIN1 NECTIN1-AS1 NECTIN2 NECTIN3 NECTIN4 NEDD1 NEDD4 NEDD4L NEDD8 NEDD8-MDP1 NEDD9 NEFH NEFL NEFM NEGR1 NEIL1 NEIL2 NEIL3 NEK1 NEK10 NEK11 NEK2 NEK2-DT NEK3 NEK4
NEK4P2 NEK5 NEK6 NEK7 NEK8 NEK9 NELFA NELFB NELFCD NELFE NELL1 NELL2 NEMF NEMP1 NEMP2 NEMP2-DT NENF NEO1 NEPRO-AS1 NES NET1 NETO1 NETO2 NEU1 NEU3
NEUID NEURL1B NEURL2 NEURL3 NEURL4 NEUROD1 NEUROD4 NEUROG1 NEUROG2 NEUROG2-AS1 NEUROG3 NEXN NF1 NF2 NFASC NFAT5 NFATC1 NFATC2 NFATC2IP NFATC3 NFATC4 NFE2 NFE2L1 NFE2L1-DT NFE2L2
NFE2L3 NFIA NFIB NFIB-AS1 NFIC NFIL3 NFIX NFKB1 NFKB2 NFKBIA NFKBIB NFKBID NFKBIE NFKBIL1 NFKBIZ NFRKB NFS1 NFU1 NFX1 NFXL1 NFYA NFYB NFYC NGDN NGEF
NGFR NGLY1 NGRN NHEJ1 NHERF1 NHERF2 NHLRC1 NHLRC3 NHP2 NHS NHSL1 NHSL2 NHSL3 NIBAN1 NIBAN2 NIBAN3 NICN1 NICOL1 NID1 NID2 NIF3L1 NIFK NIFK-AS1 NIM1K NIN
NINJ1 NINJ2-AS1 NINL NIP7 NIPA1 NIPA2 NIPAL1 NIPAL2 NIPAL3 NIPAL4 NIPBL NIPSNAP1 NIPSNAP2 NIPSNAP3A NIPSNAP3B NISCH NIT1 NIT2 NKAIN1 NKAIN2 NKAIN4 NKAP NKAPD1 NKAPP1 NKD1
NKILA NKIRAS1 NKIRAS2 NKPD1 NKRF NKTR NKX1-1 NKX1-2 NKX2-1 NKX2-2 NKX2-3 NKX2-5 NKX2-6 NKX3-1 NKX3-2 NKX6-1 NKX6-2 NLE1 NLGN1 NLGN2 NLGN3 NLGN4X NLGN4Y NLK NLN
NLRC5 NLRP1 NLRP12 NLRP14 NLRP2 NLRP6 NLRP7 NLRX1 NMB NMD3 NME1 NME1-NME2 NME2 NME4 NME5 NME6 NME7 NME9 NMNAT1 NMNAT2 NMNAT3 NMRAL1 NMRK1 NMRK2 NMT1
NMT2 NMU NMUR1 NNMT NNT NOA1 NOAZFP NOB1 NOC2L NOC3L NOC4L NOCT NOD1 NOD2 NODAL NOG NOL10 NOL11 NOL12 NOL3 NOL4 NOL4L NOL6 NOL7 NOL8
NOL9 NOLC1 NOM1 NOMO1 NOMO2 NONO NOP10 NOP14 NOP16 NOP2 NOP53 NOP56 NOP58 NOP9 NOPCHAP1 NORAD NOS1AP NOS3 NOSIP NOTCH1 NOTCH2 NOTCH2NLA NOTCH4 NOTUM NOVA1
NOVA1-DT NOX4 NOX5 NOXA1 NOXO1 NPAS1 NPAS2 NPAS3 NPAS4 NPAT NPC1 NPC2 NPDC1 NPEPPS NPEPPSP1 NPFFR1 NPFFR2 NPHP1 NPHP3 NPHP3-ACAD11 NPHP3-AS1 NPHP4 NPHS1 NPIPB2 NPL
NPLOC4 NPM1 NPM2 NPM3 NPNT NPPB NPPC NPR3 NPRL2 NPRL3 NPTN NPTX1 NPTX2 NPTXR NPVF NPW NPY NPY1R NPY2R NQO1 NQO1-DT NQO2 NQO2-AS1 NR0B1 NR0B2
NR1D1 NR1D2 NR1H2 NR1H3 NR2C1 NR2C2 NR2C2AP NR2E1 NR2F1 NR2F1-AS1 NR2F2 NR2F6 NR3C1 NR3C2 NR4A1 NR4A2 NR4A3 NR6A1 NRAL NRARP NRAV NRBF2 NRBP1 NRBP2 NRCAM
NRDC NRDE2 NREP NRF1 NRG2 NRG3 NRG4 NRGN NRIP1 NRIP3 NRIP3-DT NRL NRM NRN1 NRN1L NRP1 NRP2 NRROS NRSN1 NRSN2 NRSN2-AS1 NRXN1 NRXN1-DT NRXN2 NRXN3
NSA2 NSD1 NSD2 NSD3 NSDHL NSFL1C NSG1 NSG2 NSL1 NSMAF NSMCE1 NSMCE1-DT NSMCE2 NSMCE3 NSMCE4A NSMF NSRP1 NSUN2 NSUN3 NSUN4 NSUN5 NSUN5P2 NSUN6 NSUN7 NT5C
NT5C1A NT5C1B NT5C2 NT5C3A NT5C3B NT5DC1 NT5DC2 NT5DC3 NT5E NT5M NTAN1 NTAQ1 NTF3 NTHL1 NTM NTM-AS3 NTMT1 NTMT2 NTN1 NTN4 NTNG1 NTNG2 NTPCR NTRK2 NTRK3
NTSR1 NUAK1 NUAK2 NUB1 NUBP1 NUBP2 NUBPL NUCB1 NUCB2 NUCKS1 NUCLEOLIN NUDC NUDCD1 NUDCD2 NUDCD3 NUDT1 NUDT10 NUDT11 NUDT12 NUDT13 NUDT15 NUDT16 NUDT16-DT NUDT16L1 NUDT16L2P
NUDT17 NUDT18 NUDT19 NUDT2 NUDT21 NUDT22 NUDT3 NUDT4 NUDT5 NUDT6 NUDT7 NUDT8 NUDT9 NUF2 NUFIP1 NUFIP2 NUMA1 NUMA1-AS1 NUMBL NUP107 NUP133 NUP153 NUP155 NUP160 NUP188
NUP205 NUP210 NUP210L NUP214 NUP35 NUP37 NUP42 NUP43 NUP50 NUP50-DT NUP54 NUP58 NUP62 NUP62CL NUP85 NUP88 NUP93 NUP93-DT NUP98 NUPR1 NUS1 NUSAP1 NUTF2 NUTM1 NUTM2B-AS1
NVL NWD2 NXF1 NXN NXNL2 NXPE1 NXPE3 NXPH3 NXPH4 NXT1 NXT2 NYAP1 NYNRIN OAF OARD1 OAS3 OASL OAT OAZ1 OAZ2 OAZ3 OBI1 OBI1-AS1 OBSCN-AS1 OBSL1
OCA2 OCEL1 OCIAD1 OCIAD2 OCLN OCRL ODAD1 ODAD2 ODAD3 ODAD4 ODC1 ODF2 ODF2L ODF4 ODR4 OFD1 OGA OGDH OGDHL OGFOD1 OGFOD2 OGFOD3 OGFR OGFR-AS1 OGFRL1
OGG1 OGT OIP5 OIP5-AS1 OLA1 OLFM1 OLFM2 OLFM3 OLFML2B OLFML3 OLIG1 OLIG2 OLIG3 OLMALINC OLR1 OMA1 ONECUT1 ONECUT2 OPA1 OPA3 OPCML OPHN1 OPLAH OPN3 OPRD1
OPRK1 OPRL1 OPTN OR13C2 OR4W1P OR51C4P OR51M1 OR5H5P OR7E14P OR7E47P ORAI1 ORAI2 ORAI3 ORC1 ORC2 ORC3 ORC4 ORC5 ORC6 ORMDL1 ORMDL2 ORMDL3 OS9 OSBP OSBP2
OSBPL10 OSBPL11 OSBPL1A OSBPL3 OSBPL5 OSBPL6 OSBPL7 OSBPL8 OSBPL9 OSCAR OSCP1 OSER1 OSER1-DT OSGEP OSGEPL1 OSGEPL1-AS1 OSGIN1 OSGIN2 OSMR OSR2 OST4 OSTC OSTF1 OSTM1 OSTM1-AS1
OTOG OTOP1 OTOR OTP OTUB1 OTUB2 OTUD1 OTUD3 OTUD4 OTUD5 OTUD6B OTUD6B-AS1 OTUD7A OTUD7B OTULIN OTULIN-DT OTULINL OTX1 OTX2 OTX2-AS1 OVCA2 OVOL1 OVOL1-AS1 OVOL2 OVOS2P
OXA1L OXA1L-DT OXCT1 OXLD1 OXNAD1 OXR1 OXSM OXSR1 OXTR P2RX4 P2RX6 P2RX7 P2RY10 P2RY11 P2RY2 P2RY6 P3H1 P3H2 P3H2-AS1 P3H3 P3H4 P4HA1 P4HA2 P4HA3 P4HA3-AS1
P4HB P4HTM PA2G4 PAAF1 PABIR1 PABIR2 PABIR3 PABPC1 PABPC1L PABPC4 PABPC4L PABPC5 PABPC5-AS1 PABPN1 PACC1 PACRG PACRG-AS1 PACRGL PACS1 PACS2 PACSIN1 PACSIN2 PACSIN3 PADI2 PADI3
PAF1 PAFAH1B1 PAFAH1B2 PAFAH1B2P2 PAFAH1B3 PAFAH2 PAG1 PAGR1 PAH PAICS PAIP1 PAIP2 PAIP2B PAK1 PAK1IP1 PAK2 PAK3 PAK4 PAK5 PAK6-AS1 PALB2 PALD1 PALLD PALM2 PALM2AKAP2
PALM3 PALMD PALS1 PALS2 PAM PAM16 PAN2 PAN3 PANK1 PANK1-AS1 PANK2 PANK3 PANK4 PANO1 PANX1 PANX2 PAOX PAPLN PAPOLA PAPOLB PAPOLG PAPPA PAPPA2 PAPSS1 PAPSS2
PAQR3 PAQR4 PAQR5 PAQR5-DT PAQR8 PAQR9 PAQR9-AS1 PARAIL PARD3 PARD3B PARD6A PARD6B PARG PARGP1 PARK7 PARL PARLP1 PARM1 PARM1-AS1 PARN PARP1 PARP10 PARP11 PARP12 PARP14
PARP15 PARP16 PARP1P1 PARP2 PARP3 PARP4 PARP6 PARP8 PARP9 PARPBP PARS2 PARVA PARVB PARVG PASK PATJ PATL1 PATL1-DT PATL2 PATZ1 PAWR PAWRP1 PAX2 PAX3 PAX5
PAX6 PAX7 PAX9 PAXBP1 PAXBP1-AS1 PAXIP1 PBDC1 PBK PBLD PBRM1 PBX1 PBX1-AS1 PBX2 PBX3 PBX4 PBXIP1 PC PCAT18 PCAT4 PCAT7 PCBD1 PCBD2 PCBP1 PCBP1-AS1 PCBP2
PCBP3 PCBP4 PCCA PCCB PCDH1 PCDH10 PCDH10-DT PCDH15 PCDH17 PCDH18 PCDH19 PCDH7 PCDH8 PCDH9 PCDHA1 PCDHA4 PCDHA5 PCDHAC1 PCDHAC2 PCDHB1 PCDHB10 PCDHB17P PCDHB2 PCDHB6 PCDHB8
PCDHB9 PCDHGA10 PCDHGB1 PCDHGB4 PCDHGB5 PCDHGC3 PCDHGC4 PCED1A PCED1B PCED1B-AS1 PCF11 PCGF1 PCGF2 PCGF3 PCGF3-AS1 PCGF5 PCGF6 PCID2 PCIF1 PCK2 PCLAF PCLO PCM1 PCMT1 PCMTD1
PCMTD2 PCNA PCNP PCNT PCNX1 PCNX2 PCNX3 PCNX4 PCNX4-DT PCOLCE PCOLCE-AS1 PCOLCE2 PCP4L1 PCSK1 PCSK2 PCSK4 PCSK5 PCSK6 PCSK6-AS1 PCSK7 PCSK9 PCTP PCYOX1 PCYOX1L PCYT1A
PCYT1B PCYT2 PDAP1 PDCD1 PDCD10 PDCD11 PDCD2 PDCD2L PDCD4 PDCD5 PDCD6 PDCD6IP PDCD6IPP1 PDCD6IPP2 PDCD7 PDCL PDCL3 PDE11A PDE1B PDE1C PDE2A PDE2A-AS1 PDE3A PDE3B PDE4A
PDE4B PDE4C PDE4D PDE4D-AS1 PDE4DIP PDE4DIPP6 PDE5A PDE6B PDE6D PDE6G PDE7A PDE7B PDE8A PDE9A PDF PDGFA PDGFA-DT PDGFB PDGFC PDGFRA PDGFRB PDGFRL PDHA1 PDHB PDHX
PDIA3 PDIA4 PDIA5 PDIA6 PDIK1L PDK1 PDK2 PDK3 PDK4 PDLIM1 PDLIM2 PDLIM3 PDLIM4 PDLIM5 PDLIM7 PDP1 PDP2 PDPK1 PDPN PDPR PDPR2P PDRG1 PDS5A PDS5B PDSS1
